# ZBTB43 (zinc finger and BTB domain containing 43)

Organism: Homo sapiens
Source: ChEA3 tissue library, lymphatic
Content: genes co-expressed with the factor in samples of this tissue

Co-expressed genes (300):
CTD-2501B8.1, C7orf25, RP11-405L18.4, ALX4, B3GNT4, RP11-162G10.1, BOLA2P2, PRDX3P1, EIF3EP2, ZPLD1, AMD1P3, RP11-113K21.1, C15orf62, RPL12P21, RP11-349G13.1, FCF1P7, FTLP6, RP11-744K17.8, RP11-17P16.2, AC073476.1, AL590762.10, RP11-330M2.3, MRPL53P1, CDCA4P1, C4orf17,
ACTL11P, RPL7P17, RP11-382D8.3, MTND5P25, RPS15AP16, NDUFB4P3, SPATA32, DPRXP4, DUXAP7, RP11-330L19.2, RAD51AP1P1, AC125238.2, AP1B1P1, GJB7, RP11-1174L13.2, NEFM, RPL21P136, RP11-568G11.5, SNRPCP4, FBXO28, RP11-55K22.2, ATP5PBP1, TRBV7-5, TYW5, RP11-769N21.2,
COX6B1P5, FMO8P, KRT8P23, IGKV7-3, MTCO3P23, KCNJ9, RP11-365D9.1, RP11-1060J15.3, RP4-800M22.2, RP11-820K3.4, RP11-269G24.7, ZMYND19P1, PPP1R26P1, RPL13P4, RIBC1, FABP2, RPL23AP55, PKNOX1, PUS10, RP11-101B14.1, ZNF17, FGFBP3, RP11-101B14.4, RP11-611O2.2, RP11-10D7.5,
AC069542.1, ARB2BP, POLHP1, RPS3AP12, IGBP1P1, TRAJ35, RP11-677N16.1, MTCO3P44, REDIC1, COX6CP17, SLC10A2, RP3-366N23.4, VN1R65P, DCLK3, RP1-128O3.5, MARK2P9, BNIP5, CNTD1, ANGPTL7, DNAJC19P5, IL1RN, CTB-179I1.2, TPM3P7, TRBV18, ANKRD31,
MTND2P19, CLEC4GP1, FNDC7, RP3-425P12.4, PLET1, ZNF398, CTD-2613O8.1, QRFP, RP11-568K15.2, RP11-173A6.2, OR4D10, FFAR4, DIO1, TRAV38-2DV8, NPM1P26, RPS20P4, RP11-326A13.3, RP11-358L22.2, AC008759.1, TRPV3, GOLGA2P4, OR2D3, DYNLL1P2, WDCP, RP11-506B6.7,
TMEM106A, DDX11L8, RP11-170N16.2, FAF2P1, SMR3B, GDF5-AS1, CELA2A, MTCO1P4, RP11-136I13.2, RP11-317B17.4, RP11-231N9.1, CLLU1, LRRC72, PDZD9, NT5CP1, HNRNPA1P35, PEX12, CR1L, KPNA1, BCLAF1P1, ELOCP19, RPS27P16, TUBB3P1, RP11-662B19.1, CTD-2083E4.5,
RP11-597M17.3, PCDHGB9P, TRIM23, NUTM1, DPY19L2P5, RP11-271C24.3, RP11-330C7.4, RPL13P6, DHRS13, AC073052.1, CXorf65, RP11-18B3.2, CTD-2218G20.1, DSC1, CTD-2010I16.1, SRARP, ZNF747, C16orf95, DDI2, IGHV1OR16-3, RPL5P30, TRAJ32, IGKV3D-7, HECW1, KCNRG,
RPL35P3, NT5C1B-RDH14, RP11-231P20.6, RP11-541E12.1, MTCO1P6, RP11-299J3.6, AC007919.19, RP11-177N22.2, B4GALT1, MTND5P33, OR7A5, RP11-665C16.1, EREG, CCL28, DEFB132, RP11-292B8.2, CROCCP5, RP11-467H10.1, YBX1P8, RP11-289A15.1, PROX2, RP11-430L17.1, RP11-587D21.1, SLC25A6P3, ACBD5,
RP11-479I16.2, ZNF669, LRRC37A5P, RP13-15M17.1, AOC2, FEM1C, MAGOH3P, TACR1, TRBV24-1, VN1R83P, AC074338.4, RPS16P5, MTND4LP7, BTBD18, IL11, RSL24D1P11, RPL23AP23, GATAD2B, GAPDHP59, RP11-730A19.5, OPN1LW, RP4-744I24.4, CCDC83, AKAP11, HSD3BP4,
RP13-198D9.4, FBXL20, KAT6A, RPL35AP23, PTK6, RP11-635N19.2, OR7E7P, TRAV8-1, HMGB1P44, IGHVII-28-2, CEACAMP3, IGHJ3, AC011933.2, RP11-288K12.1, RP11-389O22.5, ZHX2, AC005154.8, IGHV5-78, AL022345.7, MTND1P11, MAPK1IP1L, PDLIM1P4, ANKRD30BP1, SNX27, PLAGL2,
ZNF782, RP11-332O19.2, RNMT, TMEM86A, FCF1P2, PDK1, OXSM, WFDC8, AC016549.1, PROSER3, TRAJ46, CTD-2547L16.3, HLA-U, H2AZP4, ZNF775, TICAM1, DNAJB7, ZHX1-C8orf76, CLEC3A, POLN, COQ10BP2, RNLS, IGKV3OR2-268, RP11-766H1.1, LA16C-431H6.6,
GJD4, RP11-14I17.1, CATSPERH, GABRA4, ALOX12B, RBAK-RBAKDN, SWT1, ARHGDIG, FAM9A, WDR44, LY9, RP1-261D10.1, AC005086.1, TRAJ29, RP11-797H7.1, SOX8, OR5K2, NAP1L6P, YRDCP1, BANF1P1, HMGB1P20, CDKL1, RP11-320P11.1, OR11A1, PABPC1P11
